Jasper (JIL-1 anchoring and stabilizing protein)
Drosophila melanogaster, TransmiR v3, ChIP-seq

Level 1: binding at a predicted promoter (2):
dme-mir-10404, dme-mir-2496
